UCUGCUC
Gallus gallus, miEAA, miRBase Seed family mature

microRNAs (2):
- gga-miR-1784-5p
- gga-miR-1784b-5p
